Organism: Homo sapiens
Source: Harmonizome dataset GeneRIF Biological Term Annotations
Set type: biological term
Association: gene-biological term associations from literature-supported statements describing functions of genes
Measurement: association by literature curation

Genes (10):
- USH2A (usherin)
- CAT (catalase)
- PLAU (plasminogen activator, urokinase)
- NOD2 (nucleotide binding oligomerization domain containing 2)
- RET (ret proto-oncogene)
- SACS (sacsin molecular chaperone)
- NF1 (neurofibromin 1)
- NQO1 (NAD(P)H quinone dehydrogenase 1)
- VDR (vitamin D receptor)
- USH1C (USH1 protein network component harmonin)

Gene list: quebec
